Disease: Ventricular escape rhythm
Species: Homo sapiens
Database: DisGeNET, all sources
UMLS: C0232216
Class: Pathologic Function

Score 0.1 to 0.3 (7):
- EMD (emerin)
- FHL1 (four and a half LIM domains 1)
- LMNA (lamin A/C)
- SCN5A (sodium voltage-gated channel alpha subunit 5)
- SYNE2 (spectrin repeat containing nuclear envelope protein 2)
- SYNE1 (spectrin repeat containing nuclear envelope protein 1)
- TMEM43 (transmembrane protein 43)
